# SPAG16-DT

Organism: Homo sapiens
Source: Enrichr library lncHUB lncRNA Co-Expression
Set type: genes whose expression correlates most with the named gene across public RNA-seq samples
Resource: https://amp.pharm.mssm.edu/lnchub/

Genes (100):
TCEAL5, NLRP1, SYP, SLC26A11, UNC5A, RALYL, INA, RUNDC3A, PCBP3, USP11, TLX2, FAM47E, FBLL1, GPRASP2, TSTD2, GPR162, SLC18A1, TLCD3B, DMRTC1B, PTPRN, NAP1L5, RIPPLY2, DDC, LRRC4B, NDRG4,
MAB21L1, RIC3, RGS4, CHGA, MAST1, BEX1, GPR61, RAB39B, CELF3, EID2B, CCDC184, YPEL4, TH, C14orf132, B4GAT1, TCEAL6, EML5, HAND2, EEF1A2, BEX4, EGFLAM, SLC22A17, TAGLN3, UCHL1, BAIAP3,
MORN4, TTC8, DGKK, FIMP1, PHOX2A, CDS2, CHRNA3, GABARAPL2, UNC80, TCEAL7, BEX2, QDPR, JPH4, P4HTM, KCNQ2, BSCL2, MAPRE3, FAIM2, CCDC181, REEP2, MAP6, HNRNPUL2-BSCL2, PHOX2B, PRLHR, CFAP20,
CAMK4, CNIH2, RIMBP2, TMOD1, NACAD, GRIK5, ZNF540, CELF6, CDK5R2, SPAG16, TSPYL4, TMEM179, CIRBP, APLP1, GPR83, RUFY3, DMRTC1, NYAP1, DUSP26, INSM1, GPRASP1, FAM162B, EFNB3, TERF2IP, SEZ6L2
